Organism: Canis lupus familiaris
Source: Gene Ontology annotations
Aspect: biological process
Evidence codes: IEA electronic annotation

Genes annotated directly (1):
- LHFPL2 (LHFPL tetraspan subfamily member 2): involved in, IEA

Further genes annotated to more specific terms (20):
NPR2, FSHB, FSHR, EIF2B2, SLIT3, EIF2B5, ZNF830, LHCGR, NUP107, NPPC, INHBA, COL9A3, CYP19A1, CCDC182, QSOX2, ZFP42, LSM14B, CEBPB, KIT, LHB

GO term: development of primary female sexual characteristics
The process whose specific outcome is the progression of the primary female sexual characteristics over time, from their formation to the mature structure. The primary female sexual characteristics are the ovaries, and they develop in response to sex hormone secretion.
Identifier: GO:0046545
Parent terms: is a development of primary sexual characteristics; part of female sex differentiation
Child terms with annotated genes: female gonad development (20)
